Organism: Homo sapiens
Source: Enrichr library Rummagene kinases
Set type: gene sets mined from supplementary tables of open-access papers
Resource: https://rummagene.com/

Genes (485):
ABAT ABCB4 ABR ACCS ACOT7 ACP5 ACSF2 ACTC1 ACVR1B ADAMTS4 ADAMTSL2 ADCY10 ADGRA1 ADGRD1 ADGRG1 ADGRL4 AFAP1L2 AGAP1 AIRE AKAP12 AKR7A2 AKR7A3 AKR7L ALOX12 ALPK2
ALS2CL ALX1 ANK2 ANKMY1 ANKRD33 ANKS1B ANKS4B ANO9 ANXA6 APBB1 APBB1IP APOA1 APOB APOLD1 ARHGAP24 ARHGAP27 ARHGAP45 ARHGAP6 ARHGEF37 ARL11 ARMCX2 ARMCX4 ARRDC2 ASAP3 ASB3
ASIP ATP5MC2 ATP6V0A4 ATPAF1 B3GALNT1 B3GALT4 B3GNT9 BAIAP2 BCAT1 BCL11B BCL6 BCL6B BNC1 BRD2 BTBD10 C1QL3 CACNB4 CAMLG CAPG CAVIN3 CBFA2T3 CCDC181 CCDC80 CCDC81 CD300A
CD74 CDHR2 CDX1 CDX4 CEP85L CERS2 CFAP251 CFAP44 CFLAR CHFR CHRNA9 CHRNB1 CIDEA CITED4 CLDN14 CLDN9 CLEC14A CLIC3 CLIC6 CLIP4 CLSTN1 CLU CMKLR1 CMTM2 CMYA5
CNKSR1 COG2 COL11A2 COL16A1 COL1A1 COL1A2 COL9A2 CPQ CRYBG2 CRYGN CSRP1 CTSZ CUX1 CXCL5 CXCL6 CYB5R2 CYP2R1 CYTH1 DDAH1 DDR1 DENND2D DERL3 DLGAP2 DNAH10 DNHD1
DOC2A DOCK2 DRD4 DUOX1 EBF2 ECE2 ECHDC2 ECT2L EFEMP2 EFHC2 EGFL8 EID3 EIF4E3 ELF5 ELMO3 ENKUR EPHX3 EPSTI1 EVC2 EVX1 EXOC3L2 EXPH5 EYA1 FABP1 FABP7
FAM111A FAM171A2 FAM222A FAM3B FAM50B FBXO17 FBXO27 FBXO4 FBXO40 FBXO47 FERMT1 FGF11 FGF18 FGFRL1 FILIP1 FKBP11 FMN1 FMOD FOXK1 FOXP2 FOXP4 FZD5 GABBR1 GAL3ST4 GAREM2
GASK1B GATA2 GATA4 GDNF GIPC2 GJD3 GMEB1 GNA12 GNE GNG11 GNG3 GP5 GPR63 GPR75-ASB3 GPRASP1 GPX7 GRAMD1B GRHL3 GSDMD GSTO2 GUCY1B1 GYPC H2AJ HAPLN4 HAS3
HDAC9 HHEX HHIPL1 HNF1A HNF4A HNMT HOXA6 HOXB1 HOXB6 HOXC4 HOXD3 HOXD4 HPDL HSBP1L1 HSD17B2 HSPB9 HTATIP2 HVCN1 HYAL2 IFNGR2 IGDCC4 IGF2BP1 IGFBP7 IKBKE IL23A
IZUMO1 JAZF1 KAZALD1 KAZN KCNAB3 KCNJ16 KCNMB3 KCP KIF17 KLHL14 KLHL31 L1TD1 LAG3 LCTL LDHA LEKR1 LFNG LGALS2 LIMK1 LMF1 LRRC17 LRRC4 LRRC4C LRRC52 LRRK1
LTBR LY6G5C LY75 LY75-CD302 M1AP MACROH2A1 MAGIX MAP1LC3A MAP3K11 MAPK13 MATN4 MCF2L MDFIC ME3 MFAP4 MFSD2B MOG MORC2 MRGPRF MST1R MSX1 MTCL1 MUC1 MYADM MYBPC2
MYCBPAP MYD88 MYH2 MYO1C NADK NBEA NDRG2 NEDD4L NEIL1 NFAM1 NFATC4 NHSL3 NID2 NINJ2 NLGN3 NNAT NOSTRIN NPY4R NPY4R2 NR0B1 NR2E1 NR4A2 NRIP2 NRN1L NRP2
NRROS NRXN1 NSMF NTF3 NXPH4 OSCP1 P2RX7 P4HTM PACSIN1 PACSIN2 PARP14 PAX8 PBX1 PCOLCE PCYT1B PEAR1 PELI3 PHF11 PI4KB PINLYP PIPOX PITX1 PLBD1 PLEKHB1 POU2AF3
PPP1R36 PRDM1 PRDM6 PRICKLE1 PRICKLE2 PRKAG2 PRKAR1B PROCA1 PRRT1 PTCHD4 PTH1R PTPMT1 PTPN21 PTPRN2 PTPRU PYCARD PYGM RAB37 RAPGEF5 RASGEF1A RASSF1 RBMS3 RBPMS RCSD1 REC8
RFX8 RGL3 RGN RGS12 RGS22 RHBDL1 RHOH RIF1 RING1 RIPOR3 RIPPLY3 RNF19A RNF212 RNF225 RNLS RPH3AL RSPH6A RSPH9 RUSC1 S100A6 SATB2 SBNO2 SBSPON SCGB3A1 SCRG1
SEL1L3 SEMA6C SERPINB1 SERPING1 SESN3 SFRP2 SFSWAP SGK2 SH2D4A SH3BP5 SH3PXD2A SHANK2 SHISA4 SHISAL2A SIAH3 SLC12A8 SLC13A4 SLC15A3 SLC16A11 SLC16A3 SLC16A9 SLC17A8 SLC17A9 SLC25A25 SLC25A45
SLC25A48 SLC26A8 SLC35C1 SLC39A14 SLC43A2 SLC43A3 SLC49A3 SLC4A11 SLC51A SLC7A4 SLFN12 SLFN12L SMAD3 SORBS3 SOST SOSTDC1 SOX15 SOX2 SPEG SRC SRCIN1 SSH1 STARD8 STAT6 STMN1
STRN4 SYT8 TACSTD2 TAMALIN TBC1D14 TCEAL7 TCF12 TCIRG1 TCP11 TFAP2E TFF1 TFR2 TINAGL1 TMEM106A TMEM171 TMEM190 TMEM61 TMEM72 TMEM88 TNFRSF10A TNFRSF10B TNFRSF10C TNFRSF10D TNFRSF25 TNFSF13
TNXA TNXB TOR4A TOX2 TP73 TRANK1 TRAPPC9 TRIL TRIM54 TSPAN33 TSPO TSSK3 TTC6 UBE2E2 UNG UPB1 UPK3A USH1C USP44 UTS2B VAMP5 VARS2 VILL VPS13D VRTN
VTCN1 VWCE WDR76 WNT5A WT1 ZC3HAV1L ZFP36L1 ZFP42 ZNF532 ZSCAN10

Gene set: PMC10261899-mmc3.xlsx-Table S2D-TEC DMRs-Unnamed 30 TEC
Study: PMC10261899
